Disease: intrinsic cardiomyopathy
Species: Saccharomyces cerevisiae S288C
Database: Alliance of Genome Resources disease annotations
Description: A cardiomyopathy that is characterized as weakness in the muscle of the heart that is not due to an identifiable external cause.
Identifier: DOID:0060036
Parent terms: is a cardiomyopathy
Child terms with annotated genes: arrhythmogenic right ventricular cardiomyopathy (3); left ventricular noncompaction (4); hypertrophic cardiomyopathy (33); dilated cardiomyopathy (62); long QT syndrome (3); restrictive cardiomyopathy (5)
Evidence codes: IEA electronic annotation

Associated genes (23):
- RPS5 (40S ribosomal protein uS7 RPS5): implicated via orthology, IEA based on RpS5a (Dme)
- CCT7 (chaperonin-containing T-complex subunit CCT7): implicated via orthology, IEA based on CCT7 (Dme)
- RPS3 (40S ribosomal protein uS3 RPS3): implicated via orthology, IEA based on RpS3 (Dme)
- RSM27 (mitochondrial 37S ribosomal protein mS33 RSM27): implicated via orthology, IEA based on mRpS33 (Dme)
- CCT6 (chaperonin-containing T-complex subunit CCT6): implicated via orthology, IEA based on CCT6 (Dme)
- BNI1 (formin BNI1): implicated via orthology, IEA based on Daam1 (Mmu)
- RPS13 (40S ribosomal protein uS15 RPS13): implicated via orthology, IEA based on RpS13 (Dme)
- RPS1A (40S ribosomal protein eS1 RPS1A): implicated via orthology, IEA based on RpS3A (Dme)
- RPL28 (60S ribosomal protein uL15 RPL28): implicated via orthology, IEA based on RpL27A (Dme)
- RPS22B (40S ribosomal protein uS8 RPS22B): implicated via orthology, IEA based on RpS15Aa (Dme)
- RPS1B (40S ribosomal protein eS1 RPS1B): implicated via orthology, IEA based on RpS3A (Dme)
- MRP4 (mitochondrial 37S ribosomal protein uS2m MRP4): implicated via orthology, IEA based on mRpS2 (Dme)
- RPS22A (40S ribosomal protein uS8 RPS22A): implicated via orthology, IEA based on RpS15Aa (Dme)
- RPP1B (ribosomal protein P1 RPP1B): implicated via orthology, IEA based on RpLP1 (Dme)
- MYO1 (myosin 1): marker via orthology, IEA based on MYH7 (Hsa)
- RPP1A (ribosomal protein P1 RPP1A): implicated via orthology, IEA based on RpLP1 (Dme)
- RPS17B (40S ribosomal protein eS17 RPS17B): implicated via orthology, IEA based on RpS17 (Dme)
- RPL5 (60S ribosomal protein uL18 RPL5): implicated via orthology, IEA based on RpL5 (Dme)
- CCT5 (chaperonin-containing T-complex subunit CCT5): implicated via orthology, IEA based on CCT5 (Dme)
- BNR1 (formin BNR1): implicated via orthology, IEA based on Daam1 (Mmu)
- CCT4 (chaperonin-containing T-complex subunit CCT4): implicated via orthology, IEA based on CCT4 (Dme)
- CCT3 (chaperonin-containing T-complex subunit CCT3): implicated via orthology, IEA based on CCT3 (Dme)
- RPS17A (40S ribosomal protein eS17 RPS17A): implicated via orthology, IEA based on RpS17 (Dme)

Further genes annotated to more specific terms (90):
VHS3, SMY1, CSL4, GAT1, MNN14, RPL3, SIS2, CMP2, UBC9, CIT1, YME1, NMA2, CIT2, LRG1, RLM1, TEF2, RPS0A, CTT1, SMP1, SDH9, ACT1, SOD2, PPA2, PAM18, SDH8,
DIE2, RTF1, GTR2, VMR1, YFR006W, COA6, GET3, TPM1, TRX1, HMX1, SDH4, GZF3, OLE1, CAB3, SSN3, TAZ1, BMH1, COX15, CNB1, KGD1, DOT1, MNN4, YPK3, RAS2, NMA1,
SDH1, AAC3, MLC2, TRX2, PET191, YPT1, RPS0B, SRV2, CIT3, YBT1, COX12, MLC1, CTA1, CNA1, RAS1, BMH2, DNM1, PDE2, AIP1, SCO1, ATP6, VPS30, PKC1, FOL2, TRX3,
CCH1, GPA1, YNR064C, MDJ2, ATG8, TRM5, AAC1, TRZ1, MCM1, SNF4, CAB2, MRPS12, CMD1, PET9, YRB1
